# GACUGUG

Organism: Mus musculus
Source: miEAA, miRBase Seed family mature

microRNAs (2):
- mmu-miR-679-5p
- mmu-miR-7221-3p
